Organism: Homo sapiens
Source: DisGeNET, all sources
Class: Finding

Score 0.1 to 0.3 (11):
- COL2A1 (collagen type II alpha 1 chain)
- PPP3CA (protein phosphatase 3 catalytic subunit alpha)
- SCN2A (sodium voltage-gated channel alpha subunit 2)
- SCN4A (sodium voltage-gated channel alpha subunit 4)
- SPG7 (SPG7 matrix AAA peptidase subunit, paraplegin)
- CDK13 (cyclin dependent kinase 13)
- EED (embryonic ectoderm development)
- AUTS2 (activator of transcription and developmental regulator AUTS2)
- ALG1 (ALG1 chitobiosyldiphosphodolichol beta-mannosyltransferase)
- TRIM8 (tripartite motif containing 8)
- TBCK (TBC1 domain containing kinase)

Disease: Primary Caesarian section
UMLS: C4072903
